Organism: Homo sapiens
Source: miEAA, GO Annotations indirect mature

microRNAs (4):
- hsa-miR-412-3p
- hsa-miR-335-5p
- hsa-miR-544a
- hsa-miR-432-5p

microRNA set: negative regulation of NAD(P)H oxidase activity (GO:0033861)
